Gene list: MP_DELAYED_BRAIN_DEVELOPMENT
Species: Mus musculus
Database: MSigDB 2026.2.Mm, Mammalian Phenotype Ontology
Description: the delay or slower progress of the growth and differentiation of the brain
Exact source: MP:0001889

Members (9):
Smg1, Tecr, Eloa, Dlc1, Ccnf, Ncoa6, Cdk13, Pafah1b1, Pex5
